# cyclin-dependent protein serine/threonine kinase activity

Organism: Candida albicans SC5314
Source: Gene Ontology annotations
Aspect: molecular function
Evidence codes: IBA biological aspect of ancestor; IDA direct assay; IEA electronic annotation; IGI genetic interaction; ISS sequence or structural similarity

Cyclin-dependent catalysis of the reactions: ATP + protein serine = ADP + protein serine phosphate, and ATP + protein threonine = ADP + protein threonine phosphate.

Genes annotated directly (6):
- CRK1 (cyclin-dependent serine/threonine protein kinase): enables, IBA
- KIN28: enables, IEA; IBA
- PHO85 (cyclin-dependent serine/threonine-protein kinase): enables, IGI with SGD:S000005952 PMID:10923026; ISS PMID:10923026; IBA
- CDC28 (cyclin-dependent serine/threonine-protein kinase): enables, IDA PMID:8654974; ISS PMID:8654974; IBA
- SSN3 (cyclin-dependent serine/threonine protein kinase): enables, IBA
- CDC7 (serine/threonine protein kinase): enables, IBA

Identifier: GO:0004693
Synonyms: CDK activity; CDK, catalytic subunit activity; cyclin-dependent protein kinase, intrinsic catalyst activity
Parent terms: is a protein serine/threonine kinase activity; is a cyclin-dependent protein kinase activity
